regulation of actin filament organization
Homo sapiens, miEAA, miRPathDB GO Biological process mature

microRNAs (17):
- hsa-miR-221-3p
- hsa-miR-1-3p
- hsa-miR-5188
- hsa-miR-21-5p
- hsa-miR-145-5p
- hsa-miR-206
- hsa-miR-126-3p
- hsa-miR-31-5p
- hsa-miR-133b
- hsa-miR-127-3p
- hsa-miR-200c-3p
- hsa-miR-146a-5p
- hsa-miR-448
- hsa-miR-625-3p
- hsa-miR-199a-5p
- hsa-miR-331-3p
- hsa-miR-27a-3p
